S1PR1 (Homo sapiens): relations recorded in curated interaction databases

S1PR1 interacts with ACAD9 (BioGRID) [PMID 33961781]; ACP2 (IntAct/BioGRID) [PMID 28514442, 33961781]; AKT1 (HPRD) [PMID 11583630]; APP (BioGRID) [PMID 21244100]; ARL10 (IntAct/BioGRID) [PMID 28514442]; ATP12A (IntAct/BioGRID) [PMID 28514442, 33961781]; ATP1A3 (IntAct/BioGRID) [PMID 28514442, 33961781]; ATP2A3 (BioGRID) [PMID 33961781]; ATP2B2 (BioGRID) [PMID 33961781]; ATP2B3 (IntAct/BioGRID) [PMID 28514442]; ATP2C1 (BioGRID) [PMID 33961781]; B4GAT1 (BioGRID) [PMID 33961781]; BTAF1 (BioGRID) [PMID 33961781]; CAV1 (BioGRID/HPRD) [PMID 10921915]; CD47 (IntAct/BioGRID) [PMID 28514442, 33961781]; CD69 (IntAct/DIP) [PMID 16525420]; CERS6 (BioGRID) [PMID 33961781]; CHCHD6 (BioGRID) [PMID 33961781]; CKAP4 (BioGRID) [PMID 33961781]; CKAP5 (BioGRID) [PMID 33961781]; CLEC2D (IntAct/BioGRID) [PMID 28514442, 33961781]; CMSS1 (IntAct/BioGRID) [PMID 21988832]; CMTM6 (BioGRID) [PMID 33961781]; CNNM4 (BioGRID) [PMID 33961781]; COLEC12 (BioGRID) [PMID 33961781].
S1PR1 interacts with COX16 (BioGRID) [PMID 33961781]; CYBA (BioGRID) [PMID 33961781]; DYM (BioGRID) [PMID 33961781]; ECSIT (BioGRID) [PMID 33961781]; ERGIC2 (BioGRID) [PMID 33961781]; EXTL3 (BioGRID) [PMID 33961781]; FAM241B (BioGRID) [PMID 33961781]; FANCD2 (BioGRID) [PMID 33961781]; FIRRM (BioGRID) [PMID 33961781]; FRMD5 (BioGRID) [PMID 33961781]; GBF1 (BioGRID) [PMID 33961781]; GNA13 (IntAct/BioGRID) [PMID 28514442]; GNAI1 (BioGRID/HPRD) [PMID 8626678]; GNAI3 (BioGRID/HPRD) [PMID 8626678]; GNAQ (IntAct/BioGRID) [PMID 28514442]; GNG5 (IntAct/BioGRID) [PMID 28514442]; GOLPH3L (IntAct/BioGRID) [PMID 28514442]; GPAT4 (BioGRID) [PMID 33961781]; GPR180 (BioGRID) [PMID 33961781]; GPRIN1 (IntAct/BioGRID) [PMID 28514442, 33961781]; HK3 (IntAct/BioGRID) [PMID 28514442]; HRAS (IntAct/BioGRID) [PMID 28514442]; HTR1A (BIND/BioGRID/HPRD) [PMID 11854302]; HTR1D (BIND/BioGRID/HPRD) [PMID 11854302]; IPO7 (BioGRID) [PMID 33961781].
S1PR1 interacts with IPO8 (BioGRID) [PMID 33961781]; IPO9 (BioGRID) [PMID 33961781]; ITPRIPL1 (BioGRID) [PMID 33961781]; KIAA2013 (BioGRID) [PMID 33961781]; LMBR1 (IntAct/BioGRID) [PMID 28514442]; MKRN2 (BioGRID) [PMID 32460013]; MON2 (BioGRID) [PMID 33961781]; MRS2 (BioGRID) [PMID 33961781]; NDUFAF1 (BioGRID) [PMID 33961781]; PDGFRB (BioGRID/HPRD) [PMID 12480944]; PKD2 (BioGRID) [PMID 33961781]; POMGNT1 (BioGRID) [PMID 33961781]; POTEF (IntAct/BioGRID) [PMID 28514442]; PPM1B (BioGRID) [PMID 33961781]; PPP6R1 (BioGRID) [PMID 33961781]; PTDSS2 (BioGRID) [PMID 33961781]; RAP2A (IntAct/BioGRID) [PMID 28514442]; RER1 (BioGRID) [PMID 33961781]; RHOT2 (BioGRID) [PMID 33961781]; RMDN3 (BioGRID) [PMID 33961781]; S1PR2 (IntAct) [PMID 24851274]; SAAL1 (BioGRID) [PMID 33961781]; SACM1L (BioGRID) [PMID 33961781]; SLC38A10 (BioGRID) [PMID 33961781]; SLC39A10 (BioGRID) [PMID 33961781].
S1PR1 interacts with SLC39A4 (BioGRID) [PMID 33961781]; SORT1 (BioGRID) [PMID 33961781]; SP1 (IntAct) [PMID 20195357]; SRC (IntAct/BioGRID) [PMID 28514442]; STX17 (BioGRID) [PMID 33961781]; STXBP3 (BioGRID) [PMID 33961781]; SYNJ2BP (BioGRID) [PMID 33961781]; TBC1D15 (BioGRID) [PMID 33961781]; THADA (BioGRID) [PMID 33961781]; THEM6 (BioGRID) [PMID 33961781]; TM9SF1 (BioGRID) [PMID 33961781]; TM9SF3 (BioGRID) [PMID 33961781]; TMCO1 (BioGRID) [PMID 33961781]; TMED1 (BioGRID) [PMID 33961781]; TMED5 (BioGRID) [PMID 33961781]; TMEM126A (BioGRID) [PMID 33961781]; TMEM160 (BioGRID) [PMID 33961781]; TMEM259 (BioGRID) [PMID 33961781]; TNPO2 (BioGRID) [PMID 33961781]; TNPO3 (BioGRID) [PMID 33961781]; TRIP6 (BioGRID) [PMID 19293149]; TSG101 (BioGRID) [PMID 33961781]; TSPAN15 (BioGRID) [PMID 33961781]; TSPAN3 (BioGRID) [PMID 33961781]; TTI1 (BioGRID) [PMID 33961781].
S1PR1 interacts with TTYH2 (BioGRID) [PMID 33961781]; TTYH3 (IntAct/BioGRID) [PMID 28514442, 33961781]; VPS28 (BioGRID) [PMID 33961781]; VPS37A (BioGRID) [PMID 33961781]; WWP2 (BioGRID) [PMID 21555855]; XPO4 (BioGRID) [PMID 33961781]; YIPF3 (BioGRID) [PMID 33961781]; ZMYM3 (BioGRID) [PMID 33961781].
S1PR1 is in a complex with ARRB2 (CORUM) [PMID 26268607]; HTR1A (CORUM) [PMID 11854302]; HTR1D (CORUM) [PMID 11854302]; ITGB4 (CORUM) [PMID 23212923]; KDR (CORUM) [PMID 20501673]; MAPK1 (CORUM) [PMID 20501673]; MAPK3 (CORUM) [PMID 20501673]; MET (CORUM) [PMID 23212923]; PRKCA (CORUM) [PMID 20501673].